Relations of Homo sapiens FRYL in curated interaction databases, through Pathway Commons

FRYL interacts with ABCF1 (BioGRID) [PMID 22863883]; ARID4A (BioGRID) [PMID 33961781]; BAK1 (IntAct/BioGRID) [PMID 17353931]; CCDC187 (BioGRID) [PMID 32296183]; CCDC71 (BioGRID) [PMID 33961781]; CDC42 (BioGRID) [PMID 31871319]; CFTR (IntAct) [PMID 36012204]; DISC1 (IntAct/BioGRID) [PMID 17043677, 31413325]; FAM78B (IntAct/BioGRID) [PMID 28514442]; FLNC (IntAct/BioGRID) [PMID 28514442, 33961781]; FRY (IntAct/BioGRID) [PMID 28514442, 33961781]; GRK5 (BioGRID) [PMID 22952844]; HNRNPL (BioGRID) [PMID 28611215]; HOMER1 (IntAct/BioGRID) [PMID 28514442, 33961781, 35271311]; HOMER3 (IntAct/BioGRID) [PMID 16189514, 28514442, 32296183, 33961781]; HSPA1A (BioGRID) [PMID 32687490]; HSPA1B (BioGRID) [PMID 32687490]; HSPA7 (BioGRID) [PMID 32687490]; KIAA0930 (IntAct/BioGRID) [PMID 26186194, 28514442]; KIF23 (BioGRID) [PMID 31586073]; LRRC31 (BioGRID) [PMID 33005030]; MAML1 (IntAct) [PMID 23022380]; MAPT (IntAct) [PMID 35063084]; MARK2 (IntAct/BioGRID) [PMID 26496610]; MMS19 (BioGRID) [PMID 22678362].
FRYL interacts with NHERF2 (BioGRID) [PMID 33961781]; NHLRC2 (BioGRID) [PMID 31594818]; NOTCH1 (IntAct/BioGRID) [PMID 23022380]; PACSIN1 (IntAct) [PMID 31413325]; PDCD10 (IntAct/BioGRID) [PMID 32296183]; PDZK1 (BioGRID) [PMID 28514442, 33961781]; PDZK1P1 (IntAct) [PMID 28514442]; PELI2 (BioGRID) [PMID 21988832]; PIP5K1A (BioGRID) [PMID 33961781]; POLH (IntAct/BioGRID) [PMID 26496610]; PPP1CA (IntAct/BioGRID) [PMID 25593058, 29669786]; PRMT1 (BioGRID) [PMID 34728620]; PRR35 (IntAct/BioGRID) [PMID 32296183]; RAC3 (BioGRID) [PMID 31871319]; RHOA (BioGRID) [PMID 31871319]; RNF138 (IntAct/BioGRID) [PMID 28514442, 33961781]; SFN (IntAct/BioGRID) [PMID 36931259]; SHANK3 (IntAct/BioGRID) [PMID 21653829]; SIRT7 (BioGRID) [PMID 22586326]; SLMAP (IntAct/BioGRID) [PMID 24255178]; SLU7 (BioGRID) [PMID 33961781]; SQSTM1 (BioGRID) [PMID 30581152]; STK26 (BioGRID) [PMID 35271311]; TACC3 (IntAct/BioGRID) [PMID 26496610]; TOP3B (BioGRID) [PMID 35748872].
FRYL interacts with TRIM67 (BioGRID) [PMID 36215168]; UBQLN1 (BioGRID) [PMID 33277362]; UFL1 (BioGRID) [PMID 32807901]; VIRMA (BioGRID) [PMID 29507755]; YWHAB (IntAct/BioGRID) [PMID 15324660, 17353931, 28514442, 33961781, 35271311, 36931259]; YWHAE (IntAct/BioGRID) [PMID 35271311, 36931259]; YWHAG (IntAct/BioGRID) [PMID 15324660, 17353931, 28514442, 33961781, 35271311, 36931259]; YWHAH (IntAct/BioGRID) [PMID 26496610, 28514442, 33961781, 35271311, 36931259]; YWHAQ (IntAct/BioGRID) [PMID 28514442, 33961781, 36931259]; YWHAZ (IntAct/BioGRID) [PMID 28514442, 33961781, 35271311, 36931259]; ZUP1 (BioGRID) [PMID 29576527].